Organism: Homo sapiens
Source: Enrichr library Virus-Host PPI P-HIPSTer 2020
Set type: human proteins that interact, or are predicted to interact, with a virus or viral protein
Resource: http://phipster.org/

Genes (37):
BRDT, PDE4D, FASLG, STAT1, CD8A, GRB2, PFAS, CTNNB1, ARHGEF4, CSNK2A1, FN1, TERF1, EZR, TERF2, BAG3, ARHGEF11, YWHAE, SRC, STAT3, ATM, YWHAH, SFN, TRIB3, EVL, SRPK2,
BRCA1, BRD4, YWHAB, DAAM1, YWHAZ, CDK2, YWHAG, ENAH, LRRK2, YWHAQ, HSP90AA1, GSK3B

Set: Human papillomavirus 178 E2 protein (gene: E2)
